Disease: Permanent Neonatal Diabetes Mellitus 2
Species: Homo sapiens
Database: Rat Genome Database disease ontology annotations
Identifier: DOID:9006240
Synonyms: PNDM2
Parent terms: is a permanent neonatal diabetes mellitus
Evidence codes: IAGP association of genotype and phenotype

Genes annotated directly (1):
- KCNJ11 (potassium inwardly rectifying channel subfamily J member 11): IAGP from OMIM; IAGP from ClinVar PMID:10559219; IAGP from ClinVar PMID:12524280; 12 more
